# respiratory chain complex III

Organism: Candidozyma auris
Source: Gene Ontology annotations
Aspect: cellular component
Evidence codes: IEA electronic annotation

A protein complex that transfers electrons from ubiquinol to cytochrome c and translocates two protons across a membrane. The complex contains a core structure of three catalytic subunits: cytochrome b, the Rieske iron sulfur protein (ISP), and cytochrome c1, which are arranged in an integral membrane-bound dimeric complex; additional subunits are present, and vary among different species.

Genes annotated directly (1):
- B9J08_001429: part of, IEA

Identifier: GO:0045275
Synonyms: complex III; cytochrome bc(1) complex; cytochrome bc1 complex; ubiquinol-cytochrome c oxidoreductase complex; ubiquinol-cytochrome-c reductase complex
Parent terms: is a cytochrome complex; is a respiratory chain complex; is a transmembrane transporter complex; is a oxidoreductase complex
